Disease: autosomal dominant intellectual developmental disorder 77
Species: Xenopus tropicalis
Database: Alliance of Genome Resources disease annotations
Description: An autosomal dominant intellectual developmental disorder that is characterized by global developmental delay that leads to mild to moderate intellectual disability and that has material basis in heterozygous mutation in the LRRC7 gene on chromosome 1q31.1.
Identifier: DOID:0081469
Synonyms: INTELLECTUAL DEVELOPMENTAL DISORDER, AUTOSOMAL DOMINANT 77
Parent terms: is a autosomal dominant intellectual developmental disorder
Evidence codes: IEA electronic annotation

Associated genes (1):
- lrrc7 (leucine rich repeat containing 7): implicated via orthology, IEA based on LRRC7 (Hsa)
